# NoRC complex

Organism: Homo sapiens
Source: HGNC gene groups

NoRC remodels nucleosomes at the rDNA promoter and recruits histone deacetylases, histone methyltransferase and DNA methyltransferases leading to heterochromatin formation and transcriptional silencing. The interaction of NoRC with the short RNA transcripts is mediated by the TAM domain of BAZ2A and it is required for NoRC binding to chromatin and heterochromatin formation.

Members (2):
- BAZ2A (bromodomain adjacent to zinc finger domain 2A)
- SMARCA5 (SNF2 related chromatin remodeling ATPase 5)

Identifier: HGNC group 3339
Parent terms: subgroup of ISWI complexes
